# Congenital Heart Defects, Multiple Types, 2

Organism: Rattus norvegicus
Source: Rat Genome Database disease ontology annotations
Evidence codes: ISO sequence orthology

Genes annotated directly (1):
- Tab2 (TGF-beta activated kinase 1/MAP3K7 binding protein 2): ISO from OMIM; ISO from ClinVar PMID:20493459

Identifier: DOID:9007753
Synonyms: CHTD2; Congenital heart defects, nonsyndromic, 2; Congenital Heart Disease, Multiple Types, 2; TAB2-RELATED CONDITION; TAB2-RELATED DISORDER
Parent terms: is a Congenital Heart Defects, Multiple Types
